Gene set: mir592
Organism: Homo sapiens
Source: Harmonizome dataset GeneRIF Biological Term Annotations
Set type: biological term
Association: gene-biological term associations from literature-supported statements describing functions of genes
Measurement: association by literature curation
microRNA 592. microRNAs (miRNAs) are short (20-24 nt) non-coding RNAs that are involved in post-transcriptional regulation of gene expression in multicellular organisms by affecting both the stability and translation of mRNAs. miRNAs are transcribed by RNA polymerase II as part of capped and polyadenylated primary transcripts (pri-miRNAs) that can be either protein-coding or non-coding. The primary transcript is cleaved by the Drosha ribonuclease III enzyme to produce an approximately 70-nt stem-loop precursor miRNA (pre-miRNA), which is further cleaved by the cytoplasmic Dicer ribonuclease to generate the mature miRNA and antisense miRNA star (miRNA*) products. The mature miRNA is incorporated into a RNA-induced silencing complex (RISC), which recognizes target mRNAs through imperfect base pairing with the miRNA and most commonly results in translational inhibition or destabilization of the target mRNA. The RefSeq represents the predicted microRNA stem-loop. [provided by RefSeq, Sep 2009] (NCBI Entrez Gene Database, 693177)

Genes (2):
- MIR552 (microRNA 552)
- MIR592 (microRNA 592)
